# positive regulation of cardiocyte differentiation

Organism: Homo sapiens
Source: Harmonizome dataset GO Biological Process Annotations 2025
Set type: biological process
Association: gene-biological process associations from curated gene annotations
Measurement: association by literature curation

Genes (10):
- DHX36 (DEAH-box helicase 36)
- EFNB2 (ephrin B2)
- GPER1 (G protein-coupled estrogen receptor 1)
- MEF2C (myocyte enhancer factor 2C)
- MYOCD (myocardin)
- NKX2-5 (NK2 homeobox 5)
- TBX5 (T-box transcription factor 5)
- TGFB1 (transforming growth factor beta 1)
- TGFB2 (transforming growth factor beta 2)
- WNT3A (Wnt family member 3A)

Link: http://amigo.geneontology.org/amigo/term/GO:1905209
